# CCDC171

Organism: Homo sapiens
Source: miEAA, NPInter mature

microRNAs (7):
hsa-miR-33a-3p, hsa-miR-382-5p, hsa-miR-199a-5p, hsa-miR-33b-3p, hsa-miR-212-5p, hsa-miR-199b-5p, hsa-miR-1298-5p
